Organism: Homo sapiens
Source: Enrichr library Tabula Sapiens
Set type: marker genes of a cell type
Resource: https://tabula-sapiens-portal.ds.czbiohub.org/

Genes (99):
- ACTG1 (actin gamma 1)
- AHNAK (AHNAK nucleoprotein)
- ANXA2 (annexin A2)
- APOE (apolipoprotein E)
- B2M (beta-2-microglobulin)
- CALM1 (calmodulin 1)
- CAV1 (caveolin 1)
- CD63 (CD63 molecule)
- CRYAB (crystallin alpha B)
- CST3 (cystatin C)
- EEF1A1 (eukaryotic translation elongation factor 1 alpha 1)
- EIF1 (eukaryotic translation initiation factor 1)
- FAU (FAU ubiquitin like and ribosomal protein S30 fusion)
- FGL2 (fibrinogen like 2)
- FOS (Fos proto-oncogene, AP-1 transcription factor subunit)
- FTH1 (ferritin heavy chain 1)
- FTL (ferritin light chain)
- GAPDH (glyceraldehyde-3-phosphate dehydrogenase)
- GAS7 (growth arrest specific 7)
- GSN (gelsolin)
- H3-3B (H3.3 histone B)
- HSP90AA1 (heat shock protein 90 alpha family class A member 1)
- HSP90AB1 (heat shock protein 90 alpha family class B member 1)
- IGFBP5 (insulin like growth factor binding protein 5)
- IGFBP7 (insulin like growth factor binding protein 7)
- JUN (Jun proto-oncogene, AP-1 transcription factor subunit)
- JUND (JunD proto-oncogene, AP-1 transcription factor subunit)
- LGALS1 (galectin 1)
- MT-ATP6 (mitochondrially encoded ATP synthase 6)
- MT-CO1 (mitochondrially encoded cytochrome c oxidase I)
- MT-CO2 (mitochondrially encoded cytochrome c oxidase II)
- MT-CO3 (mitochondrially encoded cytochrome c oxidase III)
- MT-CYB (mitochondrially encoded cytochrome b)
- MT-ND1 (mitochondrially encoded NADH dehydrogenase 1)
- MT-ND2 (mitochondrially encoded NADH dehydrogenase 2)
- MT-ND3 (mitochondrially encoded NADH dehydrogenase 3)
- MT-ND4 (mitochondrially encoded NADH dehydrogenase 4)
- MT-ND5 (mitochondrially encoded NADH dehydrogenase 5)
- MT2A (metallothionein 2A)
- PEBP1 (phosphatidylethanolamine binding protein 1)
- PLP1 (proteolipid protein 1)
- PRSS23 (serine protease 23)
- PTMA (prothymosin alpha)
- RGCC (regulator of cell cycle)
- RPL10A (ribosomal protein L10a)
- RPL11 (ribosomal protein L11)
- RPL12 (ribosomal protein L12)
- RPL13A (ribosomal protein L13a)
- RPL15 (ribosomal protein L15)
- RPL18 (ribosomal protein L18)
- RPL18A (ribosomal protein L18a)
- RPL19 (ribosomal protein L19)
- RPL28 (ribosomal protein L28)
- RPL29 (ribosomal protein L29)
- RPL3 (ribosomal protein L3)
- RPL30 (ribosomal protein L30)
- RPL32 (ribosomal protein L32)
- RPL34 (ribosomal protein L34)
- RPL35 (ribosomal protein L35)
- RPL35A (ribosomal protein L35a)
- RPL36 (ribosomal protein L36)
- RPL37 (ribosomal protein L37)
- RPL37A (ribosomal protein L37a)
- RPL38 (ribosomal protein L38)
- RPL39 (ribosomal protein L39)
- RPL41 (ribosomal protein L41)
- RPL5 (ribosomal protein L5)
- RPL7A (ribosomal protein L7a)
- RPL8 (ribosomal protein L8)
- RPLP1 (ribosomal protein lateral stalk subunit P1)
- RPLP2 (ribosomal protein lateral stalk subunit P2)
- RPS11 (ribosomal protein S11)
- RPS13 (ribosomal protein S13)
- RPS14 (ribosomal protein S14)
- RPS15 (ribosomal protein S15)
- RPS16 (ribosomal protein S16)
- RPS18 (ribosomal protein S18)
- RPS19 (ribosomal protein S19)
- RPS2 (ribosomal protein S2)
- RPS23 (ribosomal protein S23)
- RPS24 (ribosomal protein S24)
- RPS27 (ribosomal protein S27)
- RPS27A (ribosomal protein S27a)
- RPS28 (ribosomal protein S28)
- RPS29 (ribosomal protein S29)
- RPS3 (ribosomal protein S3)
- RPS3A (ribosomal protein S3A)
- RPS4X (ribosomal protein S4 X-linked)
- RPS6 (ribosomal protein S6)
- RPS8 (ribosomal protein S8)
- RPS9 (ribosomal protein S9)
- S100A10 (S100 calcium binding protein A10)
- S100A4 (S100 calcium binding protein A4)
- S100A6 (S100 calcium binding protein A6)
- S100B (S100 calcium binding protein B)
- TMSB10 (thymosin beta 10)
- TMSB4X (thymosin beta 4 X-linked)
- TPT1 (tumor protein, translationally-controlled 1)
- VIM (vimentin)

Gene list: Tongue-schwann Cell
